# positive regulation of hydrogen sulfide biosynthetic process (GO:1904828)

Organism: Homo sapiens
Source: miEAA, GO Annotations indirect mature

microRNAs (142):
hsa-let-7a-5p hsa-let-7b-5p hsa-let-7f-5p hsa-miR-1-3p hsa-miR-1200 hsa-miR-124-3p hsa-miR-1248 hsa-miR-125a-5p hsa-miR-1277-5p hsa-miR-128-3p hsa-miR-129-5p hsa-miR-133a-3p hsa-miR-133b hsa-miR-137-3p hsa-miR-141-5p hsa-miR-145-5p hsa-miR-149-5p hsa-miR-150-5p hsa-miR-155-5p hsa-miR-16-5p hsa-miR-186-3p hsa-miR-186-5p hsa-miR-190a-3p hsa-miR-1914-3p hsa-miR-200b-3p
hsa-miR-200c-3p hsa-miR-202-3p hsa-miR-204-5p hsa-miR-21-5p hsa-miR-211-5p hsa-miR-2110 hsa-miR-216a-3p hsa-miR-216b-3p hsa-miR-218-5p hsa-miR-22-3p hsa-miR-223-3p hsa-miR-2355-5p hsa-miR-24-3p hsa-miR-2467-3p hsa-miR-27a-3p hsa-miR-27b-3p hsa-miR-296-5p hsa-miR-29b-3p hsa-miR-29c-3p hsa-miR-3065-5p hsa-miR-31-3p hsa-miR-31-5p hsa-miR-3127-3p hsa-miR-3140-5p hsa-miR-3153
hsa-miR-3184-5p hsa-miR-324-5p hsa-miR-326 hsa-miR-329-3p hsa-miR-330-3p hsa-miR-335-5p hsa-miR-33a-5p hsa-miR-362-3p hsa-miR-3681-3p hsa-miR-369-3p hsa-miR-3692-3p hsa-miR-374a-5p hsa-miR-374b-5p hsa-miR-375-3p hsa-miR-378a-5p hsa-miR-3941 hsa-miR-410-3p hsa-miR-423-5p hsa-miR-4257 hsa-miR-4271 hsa-miR-4276 hsa-miR-4287 hsa-miR-429 hsa-miR-4292 hsa-miR-4308
hsa-miR-4312 hsa-miR-4428 hsa-miR-4493 hsa-miR-4530 hsa-miR-4533 hsa-miR-466 hsa-miR-4667-5p hsa-miR-4668-5p hsa-miR-4672 hsa-miR-4685-3p hsa-miR-4691-5p hsa-miR-4700-5p hsa-miR-4716-3p hsa-miR-4725-3p hsa-miR-4747-5p hsa-miR-4749-3p hsa-miR-4755-5p hsa-miR-5006-3p hsa-miR-5011-5p hsa-miR-518a-5p hsa-miR-5190 hsa-miR-5194 hsa-miR-5196-5p hsa-miR-520f-5p hsa-miR-527
hsa-miR-5582-5p hsa-miR-5590-5p hsa-miR-5692b hsa-miR-5692c hsa-miR-603 hsa-miR-605-3p hsa-miR-6083 hsa-miR-612 hsa-miR-6124 hsa-miR-6126 hsa-miR-625-5p hsa-miR-627-3p hsa-miR-670-3p hsa-miR-670-5p hsa-miR-6733-5p hsa-miR-6734-5p hsa-miR-6738-5p hsa-miR-6739-5p hsa-miR-6747-3p hsa-miR-6749-3p hsa-miR-6752-3p hsa-miR-6756-3p hsa-miR-6780b-5p hsa-miR-6791-5p hsa-miR-6792-3p
hsa-miR-6793-3p hsa-miR-6794-5p hsa-miR-6796-3p hsa-miR-6832-3p hsa-miR-6835-3p hsa-miR-6852-5p hsa-miR-6859-3p hsa-miR-6871-5p hsa-miR-711 hsa-miR-7159-5p hsa-miR-7160-3p hsa-miR-7977 hsa-miR-8089 hsa-miR-8485 hsa-miR-892b hsa-miR-922 hsa-miR-99b-5p
